# positive regulation of interleukin-17 production (GO:0032740)

Organism: Homo sapiens
Source: miEAA, GO Annotations indirect mature

microRNAs (410):
hsa-let-7a-5p hsa-let-7c-5p hsa-let-7f-5p hsa-let-7i-5p hsa-miR-1-3p hsa-miR-101-3p hsa-miR-103b hsa-miR-106a-5p hsa-miR-106b-5p hsa-miR-107 hsa-miR-10a-5p hsa-miR-122-5p hsa-miR-1224-3p hsa-miR-1226-3p hsa-miR-1226-5p hsa-miR-1227-5p hsa-miR-1237-5p hsa-miR-124-3p hsa-miR-1249-5p hsa-miR-1255a hsa-miR-1255b-5p hsa-miR-125a-3p hsa-miR-125a-5p hsa-miR-125b-5p hsa-miR-126-3p
hsa-miR-1260a hsa-miR-1260b hsa-miR-1264 hsa-miR-1273h-5p hsa-miR-1285-3p hsa-miR-1292-5p hsa-miR-1295a hsa-miR-130a-3p hsa-miR-130b-3p hsa-miR-132-5p hsa-miR-135a-5p hsa-miR-136-5p hsa-miR-140-3p hsa-miR-142-3p hsa-miR-144-3p hsa-miR-1468-3p hsa-miR-146a-5p hsa-miR-146b-5p hsa-miR-148a-3p hsa-miR-148b-3p hsa-miR-149-3p hsa-miR-149-5p hsa-miR-152-3p hsa-miR-1539 hsa-miR-155-3p
hsa-miR-155-5p hsa-miR-15a-5p hsa-miR-15b-5p hsa-miR-16-5p hsa-miR-17-5p hsa-miR-181a-2-3p hsa-miR-181c-5p hsa-miR-184 hsa-miR-185-3p hsa-miR-185-5p hsa-miR-186-5p hsa-miR-18a-3p hsa-miR-1908-5p hsa-miR-1910-3p hsa-miR-192-3p hsa-miR-192-5p hsa-miR-193a-3p hsa-miR-193b-3p hsa-miR-194-3p hsa-miR-195-5p hsa-miR-197-3p hsa-miR-1972 hsa-miR-19a-3p hsa-miR-19b-3p hsa-miR-203a-3p
hsa-miR-204-5p hsa-miR-205-3p hsa-miR-20a-5p hsa-miR-20b-5p hsa-miR-21-5p hsa-miR-211-5p hsa-miR-214-3p hsa-miR-215-5p hsa-miR-216a-5p hsa-miR-219b-5p hsa-miR-22-3p hsa-miR-223-3p hsa-miR-2276-5p hsa-miR-24-1-5p hsa-miR-24-2-5p hsa-miR-24-3p hsa-miR-26a-5p hsa-miR-27a-3p hsa-miR-27b-3p hsa-miR-28-5p hsa-miR-296-3p hsa-miR-296-5p hsa-miR-29b-1-5p hsa-miR-29b-2-5p hsa-miR-29b-3p
hsa-miR-301a-3p hsa-miR-301b-3p hsa-miR-3065-3p hsa-miR-30a-5p hsa-miR-30b-3p hsa-miR-30b-5p hsa-miR-30c-5p hsa-miR-30d-5p hsa-miR-30e-5p hsa-miR-3126-5p hsa-miR-3133 hsa-miR-3135a hsa-miR-3136-3p hsa-miR-3139 hsa-miR-3148 hsa-miR-3154 hsa-miR-3155a hsa-miR-3155b hsa-miR-3173-3p hsa-miR-3173-5p hsa-miR-3179 hsa-miR-3180 hsa-miR-3180-3p hsa-miR-3187-3p hsa-miR-3187-5p
hsa-miR-3189-3p hsa-miR-3192-5p hsa-miR-3196 hsa-miR-3199 hsa-miR-3202 hsa-miR-320a-3p hsa-miR-320b hsa-miR-320c hsa-miR-324-3p hsa-miR-335-5p hsa-miR-338-3p hsa-miR-33a-5p hsa-miR-33b-5p hsa-miR-346 hsa-miR-3611 hsa-miR-3612 hsa-miR-3614-3p hsa-miR-3619-5p hsa-miR-365a-3p hsa-miR-3661 hsa-miR-3664-3p hsa-miR-3666 hsa-miR-3685 hsa-miR-3689a-3p hsa-miR-3689b-3p
hsa-miR-3689c hsa-miR-3689d hsa-miR-3714 hsa-miR-375-3p hsa-miR-378a-5p hsa-miR-383-3p hsa-miR-384 hsa-miR-3911 hsa-miR-3929 hsa-miR-3934-3p hsa-miR-3934-5p hsa-miR-3936 hsa-miR-3937 hsa-miR-3960 hsa-miR-422a hsa-miR-4260 hsa-miR-4264 hsa-miR-4267 hsa-miR-4270 hsa-miR-4271 hsa-miR-4281 hsa-miR-4284 hsa-miR-4285 hsa-miR-4290 hsa-miR-4295
hsa-miR-4302 hsa-miR-4434 hsa-miR-4435 hsa-miR-4436a hsa-miR-4441 hsa-miR-4443 hsa-miR-4467 hsa-miR-4471 hsa-miR-4475 hsa-miR-4476 hsa-miR-4478 hsa-miR-4481 hsa-miR-4488 hsa-miR-449b-3p hsa-miR-4510 hsa-miR-4515 hsa-miR-4516 hsa-miR-451a hsa-miR-4530 hsa-miR-4531 hsa-miR-454-3p hsa-miR-4632-3p hsa-miR-4650-5p hsa-miR-4663 hsa-miR-4668-5p
hsa-miR-4671-3p hsa-miR-4690-5p hsa-miR-4691-3p hsa-miR-4697-3p hsa-miR-4697-5p hsa-miR-4700-3p hsa-miR-4701-5p hsa-miR-4704-3p hsa-miR-4705 hsa-miR-4706 hsa-miR-4707-3p hsa-miR-4708-3p hsa-miR-4711-5p hsa-miR-4716-3p hsa-miR-4722-5p hsa-miR-4723-5p hsa-miR-4725-3p hsa-miR-4728-5p hsa-miR-4734 hsa-miR-4745-5p hsa-miR-4747-5p hsa-miR-4749-5p hsa-miR-4755-3p hsa-miR-4777-3p hsa-miR-4779
hsa-miR-4781-5p hsa-miR-4796-3p hsa-miR-4797-5p hsa-miR-484 hsa-miR-485-5p hsa-miR-493-3p hsa-miR-495-3p hsa-miR-5000-3p hsa-miR-5008-5p hsa-miR-500b-3p hsa-miR-503-3p hsa-miR-504-3p hsa-miR-506-3p hsa-miR-513b-3p hsa-miR-5186 hsa-miR-5187-5p hsa-miR-5189-5p hsa-miR-5195-5p hsa-miR-5196-5p hsa-miR-5197-3p hsa-miR-519d-3p hsa-miR-532-3p hsa-miR-542-3p hsa-miR-548ag hsa-miR-548ai
hsa-miR-548aj-5p hsa-miR-548as-3p hsa-miR-548aw hsa-miR-548ba hsa-miR-548c-3p hsa-miR-548f-5p hsa-miR-548g-5p hsa-miR-548s hsa-miR-548x-5p hsa-miR-551b-5p hsa-miR-5584-5p hsa-miR-5587-3p hsa-miR-568 hsa-miR-5688 hsa-miR-5690 hsa-miR-5692a hsa-miR-5693 hsa-miR-5698 hsa-miR-570-5p hsa-miR-5700 hsa-miR-5702 hsa-miR-5703 hsa-miR-574-3p hsa-miR-574-5p hsa-miR-586
hsa-miR-588 hsa-miR-590-5p hsa-miR-598-3p hsa-miR-604 hsa-miR-6085 hsa-miR-6090 hsa-miR-612 hsa-miR-6127 hsa-miR-6129 hsa-miR-6130 hsa-miR-6133 hsa-miR-615-5p hsa-miR-6165 hsa-miR-619-5p hsa-miR-625-5p hsa-miR-626 hsa-miR-631 hsa-miR-633 hsa-miR-640 hsa-miR-647 hsa-miR-6499-3p hsa-miR-650 hsa-miR-6506-5p hsa-miR-6509-3p hsa-miR-6511a-3p
hsa-miR-6511a-5p hsa-miR-6511b-3p hsa-miR-6512-3p hsa-miR-6515-5p hsa-miR-658 hsa-miR-659-3p hsa-miR-663a hsa-miR-665 hsa-miR-671-5p hsa-miR-6715b-3p hsa-miR-6720-5p hsa-miR-6721-5p hsa-miR-6724-5p hsa-miR-6728-5p hsa-miR-6731-5p hsa-miR-6734-5p hsa-miR-6736-3p hsa-miR-675-5p hsa-miR-6752-3p hsa-miR-6754-5p hsa-miR-6755-5p hsa-miR-6757-5p hsa-miR-6760-5p hsa-miR-6762-3p hsa-miR-6770-3p
hsa-miR-6773-5p hsa-miR-6777-5p hsa-miR-6778-3p hsa-miR-6779-5p hsa-miR-6780a-3p hsa-miR-6780a-5p hsa-miR-6780b-5p hsa-miR-6781-5p hsa-miR-6783-5p hsa-miR-6785-5p hsa-miR-6786-3p hsa-miR-6787-3p hsa-miR-6787-5p hsa-miR-6790-3p hsa-miR-6791-3p hsa-miR-6794-5p hsa-miR-6797-5p hsa-miR-6798-5p hsa-miR-6799-3p hsa-miR-6799-5p hsa-miR-6813-5p hsa-miR-6816-5p hsa-miR-6817-3p hsa-miR-6820-5p hsa-miR-6821-3p
hsa-miR-6821-5p hsa-miR-6823-5p hsa-miR-6825-5p hsa-miR-6828-5p hsa-miR-6829-3p hsa-miR-6829-5p hsa-miR-6834-5p hsa-miR-6836-3p hsa-miR-6846-3p hsa-miR-6851-5p hsa-miR-6853-5p hsa-miR-6854-5p hsa-miR-6860 hsa-miR-6870-5p hsa-miR-6871-3p hsa-miR-6875-3p hsa-miR-6875-5p hsa-miR-6876-5p hsa-miR-6877-5p hsa-miR-6881-3p hsa-miR-6882-3p hsa-miR-6883-5p hsa-miR-6884-5p hsa-miR-6889-5p hsa-miR-6890-3p
hsa-miR-6891-5p hsa-miR-7-1-3p hsa-miR-7-2-3p hsa-miR-7-5p hsa-miR-708-5p hsa-miR-7106-5p hsa-miR-7108-3p hsa-miR-7111-3p hsa-miR-7111-5p hsa-miR-7155-3p hsa-miR-7160-3p hsa-miR-7160-5p hsa-miR-744-5p hsa-miR-7515 hsa-miR-761 hsa-miR-764 hsa-miR-765 hsa-miR-769-5p hsa-miR-7847-3p hsa-miR-7851-3p hsa-miR-7977 hsa-miR-8052 hsa-miR-8059 hsa-miR-8072 hsa-miR-8085
hsa-miR-8485 hsa-miR-873-5p hsa-miR-885-3p hsa-miR-9-5p hsa-miR-92a-3p hsa-miR-92b-5p hsa-miR-93-5p hsa-miR-937-5p hsa-miR-9500 hsa-miR-98-5p
